# arteriole

Organism: Mus musculus
Source: Alliance of Genome Resources curated wild-type expression
Aspect: anatomical structure

Genes expressed here (7):
- Casp12 (caspase 12): (TS28, knock-in reporter)
- Efemp2 (epidermal growth factor-containing fibulin-like extracellular matrix protein 2): (TS28, knock-in reporter)
- Eln (elastin): (TS27, RNA in situ) PMID:15900406
- Ccm2 (cerebral cavernous malformation 2): (TS28, RNA in situ) PMID:16455310; (TS27, RNA in situ) PMID:16455310
- Lgals9 (lectin, galactose binding, soluble 9): (TS28, immunohistochemistry) PMID:9153289
- Fbn1 (fibrillin 1): (TS24, RNA in situ) PMID:7744963
- Hspg2 (perlecan (heparan sulfate proteoglycan 2)): (TS28, immunohistochemistry) PMID:9337134

Further genes annotated to more specific terms (2):
- Abhd2 (abhydrolase domain containing 2)
- Ptprb (protein tyrosine phosphatase receptor type B)

Identifier: EMAPA:35146
Parent terms: is a arterial blood vessel
Child terms with annotated genes: arteriole tunica intima (1); arteriole tunica media (1)
